Gene list: chitin metabolic process
Species: Homo sapiens
Database: Harmonizome dataset GO Biological Process Annotations 2015
Description: The chemical reactions and pathways involving chitin, a linear polysaccharide consisting of beta-(1->4)-linked N-acetyl-D-glucosamine residues. (Gene Ontology, GO_0006030)
Link: http://amigo.geneontology.org/amigo/term/GO:0006030
Set type: biological process

Genes (7):
- OVGP1 (oviductal glycoprotein 1)
- CHIT1 (chitinase 1)
- CHI3L2 (chitinase 3 like 2)
- CHI3L1 (chitinase 3 like 1)
- CHID1 (chitinase domain containing 1)
- CTBS (chitobiase)
- CHIA (chitinase acidic)
